# linc1458

Organism: Mus musculus
Source: miEAA, NPInter precursor

microRNAs (2):
- mmu-mir-23b
- mmu-mir-23a
